Kinase: NEK10 (NIMA related kinase 10)
Species: Homo sapiens
Database: KEA3, prePPI library
Content: binding partners predicted by PrePPI

Interacting proteins (286):
LIMK2, CCND1, ARRB2, MAP3K3, PTK2B, RIPK1, STK4, CDK5R1, GRK4, PRKACA, KSR1, MAP2K3, PHKG2, MAP3K13, HUNK, GNA14, PRKCA, NEK10, MARK3, LRRK1, SRC, CDKN2A, CAMK2G, ANKRD37, PDPK1,
ROCK1, MAPK10, NEK8, ALK, GRK5, STK33, MAST4, PRKCQ, CAMKK1, AURKA, CDKL4, RAF1, SGK3, MAPK7, NEK4, STK11, CDKL3, STK17A, YWHAZ, KALRN, INSR, RPS6KB1, BRAF, PLK5, DAPK1,
MAST1, RBBP4, AAK1, CHEK1, MKNK2, TRIB3, PAK2, CAMKV, MAP3K8, YWHAB, IKBKE, RIOK3, HIPK1, MAPK13, GSK3B, OXSR1, CCNB1, PRKAR1B, AK7, ANKK1, RPS6KB2, PRKCG, TLK2, MYLK2, PTK6,
PRKD3, COQ8A, SCYL3, ACVR1C, CSNK1G2, SFN, EGFR, PRKACB, CAMKK2, NOTCH1, CDC42BPG, SIK1, CLK2, DAPK3, YWHAH, NEK5, HIPK2, MMS19, MAP3K21, DCLK2, NEK7, FGFR2, ULK4, CSNK2A1, MAK,
MYLK3, NEK1, IKBKB, STKLD1, PLK2, YWHAQ, RPS6KA1, GRB2, PLK1, ANKRD65, RPS6KA2, CSNK1A1L, PIM3, SPTBN1, NEK3, ULK2, MAP3K10, MAPK11, AKT1, YWHAE, MAP3K19, PNCK, MARK2, CDK9, HIPK3,
MAPK12, STK3, PKN3, AKT3, PAK3, DMPK, ERBB4, RIPK2, STK32C, IRAK1, DNAI2, TSSK6, MAP3K1, MAP2K1, CAMK2D, TRIB1, HSP90AA1, CAMK2B, KIF3C, MINK1, NRBP2, MAPK15, RIPK3, LMTK3, YWHAG,
DAW1, PKN2, NEK9, CCNA1, CDKL2, TAOK2, MAPKAPK2, HSP90AB1, MAST3, SGK1, ANKEF1, ASB14, IRAK4, DYRK1B, MRE11, ABL2, PRKD1, PDGFRB, LATS1, CFAP43, PAK4, MAPRE3, WDR5B, MAP3K14, CSNK1G3,
NEK11, MAPK9, SRMS, TSSK1B, PRKAR2B, NPR1, MAPK14, RPS6KA6, CSNK1E, PRKACG, DIPK1B, SGK2, AKT2, DYRK1A, PRKCB, CSNK1G1, PRKAR2A, STK36, PRKY, PRKX, SIK3, PRKCD, PRKAA1, BMPR1B, GRK1,
MAP3K7, CDK14, PRKCE, SPEG, RPS6KC1, EPHA6, NEK6, WNK2, PRKAA2, ABL1, PRKG2, ANKAR, PDPK2P, ITK, CDK20, MYLK, BMX, MAP4K1, SNRK, PSKH1, BUB1, JAK2, AURKC, GRK2, CCND3,
MAP2K7, DDR2, GSK3A, CAMK2A, DYRK3, CIT, APP, STAT1, HSPA5, BTRC, NIM1K, PSKH2, MAPK1, RPS6KA3, CDK2, MAP3K5, STK32B, DCLK1, MOK, PHKG1, ERN2, MAPK3, PKN1, PLK4, MUSK,
GNB1, TGFBR1, PTK2, MAP3K4, GNAS, MAP2K6, CDK1, BTK, MARK4, CSNK2A2, MAP3K2, CCNA2, TNNI3K, GUCY2F, ASB10, TSSK2, LIMK1, PAK1, FANK1, MAST2, PAK6, ACVR2B, GIT1, RPS6KA4, HSPB1,
KIF3A, RET, MAP4K5, MAPK4, NEK2, HDAC1, EPHA10, PRKCZ, HIPK4, MATK, ULK1
